proteolytically
Homo sapiens, Harmonizome dataset GeneRIF Biological Term Annotations

Set type: biological term
Association: gene-biological term associations from literature-supported statements describing functions of genes
Measurement: association by literature curation

Genes (56):
- KMT2A (lysine methyltransferase 2A)
- PRKCD (protein kinase C delta)
- MMP8 (matrix metallopeptidase 8)
- GSPT1 (G1 to S phase transition 1)
- MMP15 (matrix metallopeptidase 15)
- TGM5 (transglutaminase 5)
- CAPN7 (calpain 7)
- APH1A (aph-1A gamma-secretase subunit)
- IFNAR2 (interferon alpha and beta receptor subunit 2)
- S100A9 (S100 calcium binding protein A9)
- CXCL12 (C-X-C motif chemokine ligand 12)
- TRPM7 (transient receptor potential cation channel subfamily M member 7)
- PARN (poly(A)-specific ribonuclease)
- EGFR (epidermal growth factor receptor)
- CSF2RA (colony stimulating factor 2 receptor subunit alpha)
- XDH (xanthine dehydrogenase)
- CTSB (cathepsin B)
- HARS1 (histidyl-tRNA synthetase 1)
- SOD3 (superoxide dismutase 3)
- PSEN2 (presenilin 2)
- CTSV (cathepsin V)
- SIRT3 (sirtuin 3)
- MEP1A (meprin A subunit alpha)
- LRRN3 (leucine rich repeat neuronal 3)
- PMEL (premelanosome protein)
- IST1 (IST1 factor associated with ESCRT-III)
- FURIN (furin, paired basic amino acid cleaving enzyme)
- CFI (complement factor I)
- FAS (Fas cell surface death receptor)
- S100A8 (S100 calcium binding protein A8)
- APH1B (aph-1B gamma-secretase subunit)
- MME (membrane metalloendopeptidase)
- HNRNPK (heterogeneous nuclear ribonucleoprotein K)
- F2 (coagulation factor II, thrombin)
- ADGRA2 (adhesion G protein-coupled receptor A2)
- MIR21 (microRNA 21)
- F10 (coagulation factor X)
- PGAM5 (PGAM family member 5, mitochondrial serine/threonine protein phosphatase)
- DCN (decorin)
- LAMP3 (lysosome associated membrane protein 3)
- MMP14 (matrix metallopeptidase 14)
- ADAM17 (ADAM metallopeptidase domain 17)
- CCL15 (C-C motif chemokine ligand 15)
- MMP16 (matrix metallopeptidase 16)
- FGF1 (fibroblast growth factor 1)
- MMP2 (matrix metallopeptidase 2)
- HTRA2 (HtrA serine peptidase 2)
- LRIG1 (leucine rich repeats and immunoglobulin like domains 1)
- GRN (granulin precursor)
- EGF (epidermal growth factor)
- ABCA3 (ATP binding cassette subfamily A member 3)
- NCAM1 (neural cell adhesion molecule 1)
- CDH2 (cadherin 2)
- GDF5 (growth differentiation factor 5)
- CREB3L1 (cAMP responsive element binding protein 3 like 1)
- TPSD1 (tryptase delta 1)
